Gene list: STAT5A
Organism: Homo sapiens
Source: Harmonizome dataset ENCODE Transcription Factor Targets (part 4 of 4)
Set type: transcription factor
Association: target gene-transcription factor associations by binding of transcription factor near transcription start site of gene
Measurement: transcription factor DNA-binding by ChIP-seq
signal transducer and activator of transcription 5A. The protein encoded by this gene is a member of the STAT family of transcription factors. In response to cytokines and growth factors, STAT family members are phosphorylated by the receptor associated kinases, and then form homo- or heterodimers that translocate to the cell nucleus where they act as transcription activators. This protein is activated by, and mediates the responses of many cell ligands, such as IL2, IL3, IL7 GM-CSF, erythropoietin, thrombopoietin, and different growth hormones. Activation of this protein in myeloma and lymphoma associated with a TEL/JAK2 gene fusion is independent of cell stimulus and has been shown to be essential for tumorigenesis. The mouse counterpart of this gene is found to induce the expression of BCL2L1/BCL-X(L), which suggests the antiapoptotic function of this gene in cells. Alternatively spliced transcript variants have been found for this gene. [provided by RefSeq, Dec 2013] (NCBI Entrez Gene Database, 6776)
Link: http://www.ncbi.nlm.nih.gov/gene/6776

Genes, continued:
SLC30A5, SLC30A6, SLC30A7, SLC30A9, SLC31A1, SLC31A2, SLC33A1, SLC33A2, SLC35A1, SLC35A2, SLC35A3, SLC35A4, SLC35A5, SLC35B1, SLC35B2, SLC35B3, SLC35B4, SLC35C1, SLC35D1, SLC35E1, SLC35E2A, SLC35E2B, SLC35E3, SLC35F2, SLC35F5,
SLC35F6, SLC35G1, SLC35G6, SLC35H1, SLC36A1, SLC37A2, SLC37A3, SLC37A4, SLC38A1, SLC38A10, SLC38A12, SLC38A2, SLC38A6, SLC38A7, SLC38A8, SLC38A9, SLC39A1, SLC39A10, SLC39A11, SLC39A13, SLC39A3, SLC39A6, SLC39A8, SLC39A9, SLC3A2,
SLC40A1, SLC41A1, SLC41A3, SLC43A2, SLC43A3, SLC44A1, SLC44A2, SLC45A2, SLC45A3, SLC45A4, SLC49A4, SLC4A1, SLC4A1AP, SLC4A2, SLC50A1, SLC52A2, SLC5A11, SLC5A3, SLC5A6, SLC60A2, SLC61A1, SLC66A1, SLC66A3, SLC67A1-AS, SLC68A1,
SLC6A16, SLC6A19, SLC6A20, SLC6A6, SLC6A8, SLC6A9, SLC71A1, SLC75A1, SLC7A1, SLC7A11, SLC7A5, SLC7A5P2, SLC7A6, SLC7A6OS, SLC8A2, SLC9A1, SLC9A3-OT1, SLC9A5, SLC9A8, SLC9A9, SLC9B1, SLC9B2, SLC9D1, SLCO4C1, SLCO5A1,
SLEAR, SLF1, SLF2, SLFN11, SLFN12L, SLFN13, SLFN5, SLFNL1, SLIRP, SLIRP-OT1, SLITRK1, SLK, SLMAP, SLMO2-ATP5E, SLTM, SLU7, SLX1A, SLX1A-SULT1A3, SLX1B, SLX1B-SULT1A4, SLX4, SLX4IP, SLX9, SMA4, SMAD1,
SMAD2, SMAD3, SMAD4, SMAD5, SMAD5-AS1, SMAD7, SMAP1, SMAP2, SMARCA2, SMARCA4, SMARCA5, SMARCAD1, SMARCAL1, SMARCB1, SMARCC1, SMARCC2, SMARCD1, SMARCD2, SMARCE1, SMC1A, SMC2, SMC3, SMC4, SMC5, SMCHD1,
SMCO4, SMCR8, SMDT1, SMG1, SMG5, SMG6, SMG7, SMG7-AS1, SMG8, SMG9, SMIM12, SMIM13, SMIM14, SMIM15, SMIM19, SMIM20, SMIM26, SMIM29, SMIM3, SMIM5, SMIM7, SMIM8, SMN1, SMN2, SMPD1,
SMPD2, SMPD4, SMS, SMTN, SMU1, SMUG1, SMURF1, SMURF2, SMYD4, SMYD5, SNAI3, SNAP23, SNAP29, SNAP47, SNAPC2, SNAPC3, SNAPC4, SNAPC5, SNAPIN, SNAR-A1, SNAR-A10, SNAR-A11, SNAR-A12, SNAR-A13, SNAR-A14,
SNAR-A2, SNAR-A3, SNAR-A4, SNAR-A5, SNAR-A6, SNAR-A7, SNAR-A8, SNAR-A9, SNAR-D, SND1, SND1-IT1, SNF8, SNHG1, SNHG10, SNHG11, SNHG12, SNHG15, SNHG20, SNHG29, SNHG3, SNHG32, SNHG4, SNHG5, SNHG6, SNHG7,
SNHG8, SNHG9, SNIP1, SNN, SNORA10, SNORA13, SNORA14B, SNORA16A, SNORA17A, SNORA17B, SNORA21, SNORA24, SNORA25, SNORA26, SNORA31, SNORA33, SNORA37, SNORA38, SNORA3A, SNORA4, SNORA44, SNORA48, SNORA50C, SNORA52, SNORA57,
SNORA6, SNORA61, SNORA63, SNORA64, SNORA65, SNORA67, SNORA68, SNORA70, SNORA71D, SNORA71E, SNORA78, SNORA7A, SNORA7B, SNORA80B, SNORA84, SNORA9, SNORD10, SNORD100, SNORD101, SNORD104, SNORD105, SNORD105B, SNORD110, SNORD12, SNORD12B,
SNORD12C, SNORD139, SNORD15A, SNORD15B, SNORD16, SNORD17, SNORD18A, SNORD1C, SNORD2, SNORD22, SNORD24, SNORD25, SNORD26, SNORD27, SNORD28, SNORD29, SNORD30, SNORD31, SNORD32A, SNORD33, SNORD34, SNORD35A, SNORD35B, SNORD36A, SNORD36B,
SNORD36C, SNORD37, SNORD38A, SNORD42A, SNORD42B, SNORD43, SNORD44, SNORD45A, SNORD45C, SNORD46, SNORD47, SNORD48, SNORD49A, SNORD49B, SNORD4A, SNORD4B, SNORD50A, SNORD50B, SNORD52, SNORD54, SNORD55, SNORD57, SNORD58A, SNORD58B, SNORD58C,
SNORD59A, SNORD60, SNORD61, SNORD65, SNORD68, SNORD72, SNORD73A, SNORD74, SNORD75, SNORD76, SNORD77, SNORD78, SNORD79, SNORD80, SNORD81, SNORD83A, SNORD83B, SNORD87, SNORD88C, SNORD93, SNORD95, SNORD96A, SNORD99, SNRNP200, SNRNP25,
SNRNP27, SNRNP35, SNRNP40, SNRNP48, SNRNP70, SNRPA, SNRPA1, SNRPB, SNRPB2, SNRPC, SNRPD1, SNRPD2, SNRPD3, SNRPE, SNRPF, SNRPG, SNTB2, SNU13, SNUPN, SNW1, SNX1, SNX10, SNX11, SNX13, SNX14,
SNX15, SNX16, SNX17, SNX18, SNX19, SNX2, SNX20, SNX22, SNX24, SNX27, SNX29, SNX3, SNX30, SNX32, SNX4, SNX5, SNX6, SNX8, SNX9, SOAT1, SOCS1, SOCS2, SOCS3, SOCS4, SOCS5,
SOCS6, SOCS7, SOD1, SOD2, SOHLH2, SON, SORBS3, SORL1, SOS1, SOS2, SOWAHD, SOX12, SOX4, SOX9, SP1, SP100, SP140, SP140L, SP2, SP3, SP4, SPA17, SPACA9, SPAG1, SPAG16,
SPAG17, SPAG4, SPAG5, SPAG5-AS1, SPAG7, SPAG8, SPAG9, SPART-AS1, SPAST, SPATA2, SPATA20, SPATA24, SPATA2L, SPATA32, SPATA33, SPATA4, SPATA6L, SPATC1, SPATC1L, SPATS2, SPCS1, SPCS2, SPCS3, SPDEF, SPDL1,
SPDYA, SPDYC, SPECC1, SPECC1L, SPEF1, SPEN, SPEN-AS1, SPG11, SPG21, SPG7, SPHAR, SPHK1, SPHK2, SPI1, SPIB, SPICE1, SPIDR, SPINDOC, SPINK4, SPINT2, SPMIP3, SPMIP4, SPMIP8, SPN, SPNS1,
SPOCD1, SPON2, SPOP, SPOPL, SPOUT1, SPPL2A, SPPL2B, SPPL3, SPR, SPRED1, SPRED2, SPRING1, SPRN, SPRR2A, SPRTN, SPRY4, SPRYD4, SPRYD7, SPSB1, SPSB2, SPSB3, SPTA1, SPTAN1, SPTB, SPTBN4,
SPTBN5, SPTLC1, SPTLC2, SPTY2D1, SQLE, SQOR, SQSTM1, SRA1, SRBD1, SRC, SRCAP, SRCIN1, SRD5A1, SRD5A3, SREBF1, SREBF2, SREK1, SREK1IP1, SRF, SRFBP1, SRGAP1, SRGN, SRM, SRP14, SRP19,
SRP54, SRP68, SRP72, SRP9, SRPK1, SRPK2, SRPRA, SRR, SRRD, SRRM1, SRRM2, SRRM3, SRRT, SRSF1, SRSF10, SRSF11, SRSF2, SRSF3, SRSF4, SRSF5, SRSF6, SRSF7, SRSF8, SRSF9, SRXN1,
SS18, SS18L1, SS18L2, SSB, SSBP1, SSBP2, SSBP3, SSBP4, SSH1, SSH2, SSMEM1, SSNA1, SSR1, SSR2, SSR3, SSR4, SSR4P1, SSRP1, SSTR2, SSU72, SSX2IP, ST13, ST20, ST20-AS1, ST20-MTHFS,
ST3GAL1, ST3GAL2, ST3GAL3, ST3GAL5, ST3GAL6, ST6GAL1, ST6GALNAC1, ST6GALNAC4, ST6GALNAC6, ST7, ST7-AS1, ST7-OT4, ST7L, ST8SIA4, STAB1, STAG1, STAG2, STAG3L1, STAG3L2, STAG3L4, STAM, STAM2, STAMBP, STAMBPL1, STAP2,
STAR, STARD10, STARD3, STARD3NL, STARD4, STARD7, STAT1, STAT2, STAT3, STAT5A, STAT5B, STAT6, STAU1, STAU2, STC2, STEAP1, STEAP1B, STEAP3, STEEP1, STIL, STIM1, STIM2, STIMATE, STIMATE-MUSTN1, STING1,
STIP1, STK10, STK11, STK11IP, STK16, STK17A, STK17B, STK24, STK25, STK3, STK35, STK36, STK38, STK38L, STK4, STK40, STKLD1, STMN1, STMN3, STMP1, STN1, STOM, STOML1, STOML2, STON2,
STOX1, STPG1, STPG2, STRA13, STRADA, STRADB, STRAP, STRBP, STRIP1, STRN, STRN3, STRN4, STT3A, STT3B, STUB1, STUM, STX10, STX11, STX12, STX16, STX16-NPEPL1, STX17, STX18, STX3, STX4,
STX5, STX6, STX7, STX8, STXBP2, STXBP3, STXBP4, STXBP5, STXBP6, STYK1, STYX, STYXL1, SUB1, SUCLG1, SUCLG2, SUCO, SUDS3, SUFU, SUGCT, SUGP1, SUGP2, SUGT1, SUGT1P3, SULT2B1, SUMF1,
SUMF2, SUMO1, SUMO2, SUMO3, SUN1, SUN2, SUOX, SUPT16H, SUPT20H, SUPT3H, SUPT4H1, SUPT5H, SUPT6H, SUPT7L, SUPV3L1, SURF1, SURF2, SURF4, SURF6, SUSD3, SUV39H1, SUV39H2, SUZ12, SUZ12P1, SV2A,
SV2B, SVBP, SVIP, SWAP70, SWI5, SWSAP1, SWT1, SYAP1, SYCE2, SYCE3, SYCP2L, SYDE2, SYF2, SYMPK, SYN1, SYNCRIP, SYNGAP1, SYNGR2, SYNGR3, SYNGR4, SYNJ1, SYNRG, SYPL1, SYS1, SYS1-DBNDD2,
SYT11, SYT12, SYT5, SYT7, SYTL1, SYTL3, SYVN1, SZRD1, SZT2, TAB1, TAB2, TACC3, TACO1, TACR1, TACSTD2, TADA1, TADA2A, TADA3, TAF1, TAF10, TAF11, TAF12, TAF13, TAF15, TAF1A,
TAF1B, TAF1C, TAF1D, TAF2, TAF3, TAF4, TAF4B, TAF5, TAF5L, TAF6, TAF6L, TAF7, TAF8, TAF9, TAGLN2, TAL1, TALDO1, TAMM41, TANGO2, TANGO6, TANK, TAOK1, TAOK2, TAOK3, TAPBPL,
TAPT1, TARBP1, TARBP2, TARDBP, TARS1, TARS2, TARS3, TAS1R1, TAS1R3, TASL, TASOR, TASOR2, TATDN1, TATDN2, TATDN3, TAX1BP1, TAX1BP3, TBC1D1, TBC1D10B, TBC1D10C, TBC1D12, TBC1D13, TBC1D14, TBC1D15, TBC1D17,
TBC1D19, TBC1D2, TBC1D20, TBC1D22A, TBC1D22B, TBC1D23, TBC1D24, TBC1D2B, TBC1D30, TBC1D31, TBC1D32, TBC1D4, TBC1D5, TBC1D7, TBC1D8, TBC1D9, TBC1D9B, TBCA, TBCB, TBCC, TBCCD1, TBCD, TBCE, TBCK, TBK1,
TBKBP1, TBL1X, TBL1XR1, TBL2, TBL3, TBP, TBPL1, TBX18, TBX19, TBX21, TBX6, TBXA2R, TCAF1, TCAIM, TCEA1, TCEA2, TCEAL1, TCEANC, TCEANC2, TCERG1, TCF12, TCF25, TCF3, TCF7, TCFL5,
TCHP, TCIRG1, TCL1A, TCN2, TCOF1, TCP1, TCP10L, TCP11L1, TCP11L2, TCTA, TCTN1, TCTN3, TDG, TDP1, TDP2, TDRD3, TDRD7, TDRG1, TDRKH, TEC, TECPR1, TECPR2, TECR, TEDC1, TEDC2,
TEFM, TEKT4P2, TELO2, TEN1, TEN1-CDK3, TENT2, TENT4A, TENT4B, TENT5A, TEP1, TEPSIN, TERC, TERF1, TERF2, TERF2IP, TES, TESK1, TESK2, TESMIN, TESPA1, TET1, TET2, TEX10, TEX14, TEX2,
TEX22, TEX261, TEX264, TEX30, TEX9, TF, TFAM, TFAP4, TFB1M, TFB2M, TFCP2, TFDP1, TFE3, TFEB, TFG, TFIP11, TFPI, TFPT, TFR2, TFRC, TGDS, TGFB1, TGFB2, TGFBRAP1, TGIF2,
TGIF2-RAB5IF, TGOLN2, TGS1, THADA, THAP1, THAP10, THAP11, THAP12, THAP2, THAP3, THAP4, THAP5, THAP6, THAP7, THAP7-AS1, THAP8, THAP9, THBS3, THEM4, THEM6, THEMIS2, THG1L, THNSL1, THOC1, THOC2,
THOC5, THOC6, THOC7, THOP1, THRA, THRAP3, THSD1P1, THUMPD1, THUMPD2, THUMPD3, TIA1, TIAL1, TICAM1, TICAM2, TICRR, TIFA, TIGAR, TIGD1, TIGD2, TIGD3, TIGD4, TIGD5, TIGD6, TIGD7, TIMCC,
TIMELESS, TIMM10, TIMM10B, TIMM13, TIMM17A, TIMM17B, TIMM21, TIMM22, TIMM29, TIMM44, TIMM50, TIMM8A, TIMM8B, TIMM9, TIMMDC1, TIMP1, TINAGL1, TINF2, TIPARP, TIPARP-AS1, TIPE1, TIPE2, TIPIN, TIPRL, TIRAP,
TJAP1, TK1, TK2, TKFC, TKT, TLCD1, TLCD2, TLCD3B, TLE2, TLE3, TLE4, TLE5, TLE6, TLL2, TLN1, TLNRD1, TLR1, TLR10, TLR5, TLR6, TLR9, TM2D1, TM2D2, TM2D3, TM4SF19,
TM4SF19-DYNLT2B, TM7SF2, TM7SF3, TM9SF1, TM9SF2, TM9SF3, TM9SF4, TMA16, TMA7, TMBIM1, TMBIM4, TMBIM6, TMC5, TMC6, TMC8, TMCC1, TMCC3, TMCO1, TMCO4, TMCO6, TMED1, TMED10, TMED2, TMED3, TMED4,
TMED5, TMED7, TMED7-TICAM2, TMED8, TMED9, TMEM101, TMEM102, TMEM106A, TMEM106B, TMEM106C, TMEM107, TMEM109, TMEM11, TMEM115, TMEM116, TMEM117, TMEM120A, TMEM120B, TMEM123, TMEM126A, TMEM126B, TMEM127, TMEM128, TMEM129, TMEM131,
TMEM131L, TMEM132A, TMEM134, TMEM135, TMEM138, TMEM140, TMEM141, TMEM143, TMEM147, TMEM14B, TMEM14C, TMEM150A, TMEM154, TMEM156, TMEM160, TMEM161A, TMEM161B, TMEM164, TMEM165, TMEM167A, TMEM167B, TMEM168, TMEM170A, TMEM170B, TMEM175,
TMEM179B, TMEM18, TMEM181, TMEM183A, TMEM183BP, TMEM184B, TMEM184C, TMEM185B, TMEM186, TMEM187, TMEM191B, TMEM191C, TMEM192, TMEM198, TMEM198B, TMEM201, TMEM203, TMEM205, TMEM208, TMEM209, TMEM214, TMEM216, TMEM217, TMEM219, TMEM222,
TMEM223, TMEM230, TMEM231, TMEM233, TMEM234, TMEM237, TMEM238, TMEM239, TMEM242, TMEM243, TMEM245, TMEM248, TMEM25, TMEM250, TMEM255A, TMEM256, TMEM256-PLSCR3, TMEM258, TMEM259, TMEM260, TMEM266, TMEM267, TMEM268, TMEM273, TMEM277P,
TMEM33, TMEM35B, TMEM37, TMEM38A, TMEM38B, TMEM39A, TMEM39B, TMEM41A, TMEM41B, TMEM42, TMEM43, TMEM50A, TMEM50B, TMEM53, TMEM59, TMEM60, TMEM62, TMEM63A, TMEM63B, TMEM64, TMEM67, TMEM68, TMEM69, TMEM70, TMEM72-AS1,
TMEM79, TMEM80, TMEM82, TMEM87A, TMEM87B, TMEM88, TMEM8B, TMEM9, TMEM91, TMEM94, TMEM95, TMEM97, TMEM9B, TMF1, TMOD1, TMOD2, TMOD3, TMPO, TMPPE, TMPRSS11F, TMPRSS13, TMSB10, TMSB4X, TMT1A, TMTC2,
TMTC3, TMUB2, TMX2, TMX2-CTNND1, TMX3, TMX4, TNFAIP1, TNFAIP2, TNFAIP3, TNFAIP8, TNFAIP8L2-SCNM1, TNFRSF10A, TNFRSF10A-DT, TNFRSF10B, TNFRSF10D, TNFRSF12A, TNFRSF13B, TNFRSF13C, TNFRSF14, TNFRSF17, TNFRSF19, TNFRSF1A, TNFRSF1B, TNFRSF4, TNFRSF6B,
TNFRSF8, TNFSF12, TNFSF12-TNFSF13, TNFSF13, TNFSF13B, TNFSF14, TNFSF4, TNFSF9, TNIK, TNIP1, TNIP2, TNK2, TNKS2, TNNC1, TNNI2, TNNI3, TNNT3, TNPO1, TNPO2, TNPO3, TNRC18, TNRC6A, TNRC6B, TOB1, TOB2,
TOB2P1, TOE1, TOGARAM1, TOLLIP, TOM1, TOMM20, TOMM20L, TOMM22, TOMM34, TOMM40, TOMM40L, TOMM5, TOMM6, TOMM7, TOMM70, TONSL, TOP1, TOP1MT, TOP2B, TOP3A, TOP3B, TOP6BL, TOPBP1, TOPORS, TOR1A,
TOR1AIP1, TOR1B, TOR2A, TOR3A, TOR4A, TOX2, TOX4, TP53, TP53BP1, TP53BP2, TP53I13, TP53I3, TP53INP1, TP53RK, TP53TG1, TP73, TPCN1, TPD52, TPD52L1, TPD52L2, TPGS1, TPGS2, TPH2, TPI1, TPI1P2,
TPK1, TPMT, TPP2, TPR, TPRA1, TPRG1L, TPRKB, TPRN, TPST1, TPST2, TPT1, TPTEP1, TPX2, TRA2A, TRA2B, TRABD, TRADD, TRAF1, TRAF2, TRAF3, TRAF3IP2, TRAF3IP2-AS1, TRAF3IP3, TRAF4, TRAF5,
TRAF6, TRAF7, TRAFD1, TRAIP, TRAK2, TRAM1, TRAM2, TRAP1, TRAPPC1, TRAPPC10, TRAPPC11, TRAPPC12, TRAPPC13, TRAPPC14, TRAPPC2, TRAPPC2L, TRAPPC3, TRAPPC4, TRAPPC5, TRAPPC6A, TRAPPC6B, TRAPPC8, TRAPPC9, TRDMT1, TREML2,
TRERF1, TREX1, TRIAP1, TRIB1, TRIB2, TRIB3, TRIM11, TRIM13, TRIM14, TRIM16L, TRIM17, TRIM23, TRIM24, TRIM25, TRIM28, TRIM3, TRIM32, TRIM33, TRIM35, TRIM37, TRIM38, TRIM4, TRIM41, TRIM44, TRIM45,
TRIM46, TRIM5, TRIM52, TRIM56, TRIM58, TRIM59, TRIM6, TRIM6-TRIM34, TRIM61, TRIM65, TRIM69, TRIM7, TRIM8, TRIO, TRIP10, TRIP11, TRIP12, TRIP4, TRIP6, TRIQK, TRIR, TRIT1, TRMO, TRMT1, TRMT10A,
TRMT10B, TRMT10C, TRMT11, TRMT112, TRMT13, TRMT1L, TRMT2A, TRMT2B, TRMT44, TRMT5, TRMT6, TRMT61A, TRMT61B, TRMU, TRNAU1AP, TRNT1, TROAP, TRPC4AP, TRPM1, TRPM7, TRPT1, TRPV2, TRPV3, TRRAP, TRUB2,
TSACC, TSC1, TSC2, TSC22D1, TSC22D2, TSC22D4, TSEN15, TSEN2, TSEN34, TSEN54, TSFM, TSG101, TSGA10, TSHZ1, TSKU, TSLIG1, TSLIG3A, TSLIG3B, TSLIG3C, TSN, TSNARE1, TSNAX, TSNAX-DISC1, TSNAXIP1, TSPAN14,
TSPAN17, TSPAN31, TSPAN32, TSPAN33, TSPAN4, TSPOAP1, TSPYL1, TSPYL2, TSPYL4, TSR1, TSR3, TSSC4, TSSK3, TSSK6, TSTD1, TSTD2, TTBK2, TTC1, TTC12, TTC13, TTC14, TTC17, TTC19, TTC21A, TTC21B,
TTC22, TTC23, TTC23L, TTC27, TTC28-AS1, TTC3, TTC31, TTC32, TTC33, TTC4, TTC41P, TTC5, TTC7A, TTC9, TTC9C, TTF1, TTF2, TTI1, TTI2, TTK, TTLL11, TTLL12, TTLL3, TTLL4, TTLL5,
TTPAL, TTYH1, TTYH2, TTYH3, TUBA1A, TUBA1B, TUBA1C, TUBA4A, TUBA4B, TUBB1, TUBB2A, TUBB4B, TUBD1, TUBE1, TUBG1, TUBG2, TUBGCP2, TUBGCP3, TUBGCP4, TUBGCP5, TUBGCP6, TUFM, TUG1, TULP2, TULP3,
TUSC2, TUT1, TUT4, TUT7, TVP23B, TWF1, TWF2, TWNK, TWSG1, TXLNA, TXLNB, TXLNG, TXN, TXN2, TXNDC11, TXNDC12, TXNDC15, TXNDC16, TXNDC17, TXNDC2, TXNDC5, TXNDC9, TXNIP, TXNL1, TXNL4A,
TXNL4B, TXNRD1, TXNRD2, TYK2, TYMP, TYMS, TYMSOS, TYROBP, TYSND1, TYW1, TYW1B, TYW2, TYW3, TYW5, U2AF1, U2AF1L4, U2AF2, U2SURP, UAP1L1, UBA1, UBA2, UBA5, UBA52, UBA6, UBAC1,
UBAC2, UBAC2-AS1, UBALD1, UBALD2, UBAP1, UBAP2, UBAP2L, UBASH3A, UBB, UBC, UBE2A, UBE2B, UBE2C, UBE2D2, UBE2D3, UBE2D4, UBE2E1, UBE2E2, UBE2F, UBE2F-SCLY, UBE2G1, UBE2G2, UBE2H, UBE2I, UBE2J1,
UBE2J2, UBE2K, UBE2L3, UBE2L6, UBE2M, UBE2N, UBE2O, UBE2Q1, UBE2Q2, UBE2Q2P1, UBE2QL1, UBE2R2, UBE2S, UBE2T, UBE2V1, UBE2V2, UBE2W, UBE2Z, UBE3B, UBE3C, UBE3D, UBE4A, UBE4B, UBFD1, UBIAD1,
UBL3, UBL5, UBL7, UBLCP1, UBN1, UBN2, UBOX5, UBP1, UBQLN1, UBQLN4, UBR1, UBR2, UBR4, UBR5, UBR7, UBTD1, UBTD2, UBTF, UBXN1, UBXN10, UBXN11, UBXN2A, UBXN2B, UBXN4, UBXN6,
UBXN7, UBXN8, UCA1, UCHL3, UCHL5, UCK1, UCK2, UCKL1, UCP2, UEVLD, UFC1, UFD1, UFL1, UFM1, UFSP1, UFSP2, UGCG, UGDH, UGGT1, UGGT2, UGP2, UHMK1, UHRF1, UHRF2, UIMC1,
ULBP1, ULK3, ULK4, UMODL1, UMPS, UNC119, UNC13D, UNC45A, UNC50, UNC79, UNC93B1, UNG, UNK, UNKL, UPF1, UPF2, UPF3A, UPP1, UQCC1, UQCC2, UQCC3, UQCC5, UQCC6, UQCR10, UQCR11,
UQCRB, UQCRC1, UQCRC2, UQCRH, UQCRQ, URB1, URB1-DT, URB2, URGCP, URM1, UROD, UROS, USB1, USE1, USF1, USF2, USH1G, USO1, USP1, USP10, USP11, USP12, USP13, USP15, USP16,
USP18, USP19, USP20, USP21, USP22, USP24, USP28, USP3, USP30, USP31, USP32, USP33, USP34, USP35, USP36, USP37, USP38, USP39, USP4, USP40, USP42, USP45, USP46, USP47, USP48,
USP49, USP5, USP6NL, USP7, USP8, USP9X, USPL1, UTP11, UTP14A, UTP15, UTP18, UTP20, UTP23, UTP25, UTP3, UTP4, UTP6, UTS2B, UVRAG, UVSSA, UXS1, UXT, VAC14, VAMP1, VAMP2,
VAMP4, VAMP5, VAPA, VAPB, VASH2, VASN, VASP, VAT1, VAV1, VAV2, VCAN, VCF1, VCF2, VCL, VCP, VCPIP1, VCPKMT, VDAC1, VDAC2, VDAC3, VEGFA, VEZF1, VEZT, VGF, VHL,
VILL, VIM, VIPAS39, VIRMA, VKORC1, VMA12, VMA22, VMAC, VMP1, VOPP1, VPREB3, VPS11, VPS13A, VPS13B, VPS13C, VPS13D, VPS16, VPS18, VPS25, VPS26A, VPS26B, VPS26C, VPS28, VPS29, VPS33A,
VPS33B, VPS35, VPS35L, VPS36, VPS37A, VPS37B, VPS37C, VPS37D, VPS39, VPS41, VPS45, VPS4A, VPS4B, VPS50, VPS53, VPS54, VPS72, VPS8, VPS9D1, VRK1, VRK2, VRK3, VSTM2L, VSTM5, VTA1,
VTI1A, VTI1B, VTN, VTRNA1-1, VTRNA1-2, VTRNA1-3, VWA1, VWA8, VWCE, VWDE, WAC, WAPL, WARS1, WARS2, WAS, WASF1, WASF2, WASH2P, WASH3P, WASH5P, WASH7P, WASHC1, WASHC2A, WASHC2C, WASHC3,
WASHC4, WASHC5, WASL, WBP1, WBP11, WBP1L, WBP2, WBP2NL, WBP4, WDFY1, WDFY2, WDFY4, WDHD1, WDPCP, WDR1, WDR11, WDR12, WDR13, WDR18, WDR19, WDR20, WDR24, WDR25, WDR26, WDR27,
WDR3, WDR31, WDR33, WDR35, WDR36, WDR37, WDR38, WDR4, WDR41, WDR43, WDR44, WDR45B, WDR47, WDR48, WDR5, WDR53, WDR54, WDR55, WDR59, WDR5B, WDR6, WDR62, WDR7, WDR70, WDR73,
WDR74, WDR75, WDR76, WDR77, WDR81, WDR82, WDR83, WDR83OS, WDR87, WDR89, WDR90, WDR91, WDR93, WDSUB1, WDTC1, WEE1, WFDC3, WHAMM, WIPF2, WIPI1, WIZ, WNK1, WNK4, WNT1, WNT10A,
WNT11, WNT2B, WNT5B, WRAP53, WRAP73, WRN, WRNIP1, WSB1, WSB2, WT1, WT1-AS, WTAP, WWOX, WWP1, WWP2, WWTR1-AS1, XAB2, XAF1, XBP1, XIAP, XKR6, XKR7, XKR8, XKR9, XPA,
XPC, XPNPEP1, XPNPEP3, XPO1, XPO4, XPO5, XPO6, XPO7, XPOT, XRCC1, XRCC2, XRCC3, XRCC4, XRCC5, XRCC6, XRN1, XRN2, XRRA1, XTBD1, XXYLT1, XYLB, XYLT2, YAE1, YAF2, YARS1,
YARS2, YBEY, YBX1, YBX2, YBX3, YDJC, YEATS2, YEATS4, YES1, YIF1A, YIF1B, YIPF1, YIPF2, YIPF3, YIPF4, YIPF5, YIPF6, YJU2, YJU2B, YKT6, YLPM1, YME1L1, YOD1, YPEL1, YPEL4,
YRDC, YTHDC1, YTHDC2, YTHDF1, YTHDF2, YTHDF3, YWHAB, YWHAE, YWHAG, YWHAH, YWHAH-AS1, YWHAQ, YWHAZ, YY1, YY1AP1, ZACN, ZAP70, ZBED1, ZBED11, ZBED3, ZBED4, ZBED5, ZBED6, ZBED8, ZBED8L,
ZBP1, ZBTB1, ZBTB11, ZBTB14, ZBTB17, ZBTB18, ZBTB2, ZBTB20, ZBTB21, ZBTB25, ZBTB26, ZBTB3, ZBTB32, ZBTB34, ZBTB35, ZBTB37, ZBTB39, ZBTB4, ZBTB40, ZBTB41, ZBTB42, ZBTB43, ZBTB45, ZBTB47, ZBTB49,
ZBTB5, ZBTB6, ZBTB7A, ZBTB7B, ZBTB8A, ZC2HC1A, ZC2HC1C, ZC3H10, ZC3H11A, ZC3H12A, ZC3H12C, ZC3H12D, ZC3H13, ZC3H14, ZC3H15, ZC3H18, ZC3H3, ZC3H4, ZC3H6, ZC3H7A, ZC3H7B, ZC3H8, ZC3HAV1, ZC3HAV1L, ZC3HC1,
ZCCHC10, ZCCHC17, ZCCHC2, ZCCHC3, ZCCHC4, ZCCHC7, ZCCHC8, ZCCHC9, ZCRB1, ZCWPW1, ZDHHC1, ZDHHC12, ZDHHC13, ZDHHC14, ZDHHC16, ZDHHC17, ZDHHC20, ZDHHC3, ZDHHC4, ZDHHC5, ZDHHC6, ZDHHC7, ZDHHC8, ZEB1, ZEB1-AS1,
ZEB2, ZEB2-AS1, ZER1, ZFAND2A, ZFAND2B, ZFAND3, ZFAND4, ZFAND5, ZFAND6, ZFAS1, ZFAT, ZFC3H1, ZFHX2, ZFP1, ZFP14, ZFP3, ZFP30, ZFP36, ZFP36L1, ZFP36L2, ZFP41, ZFP62, ZFP64, ZFP69, ZFP69B,
ZFP90, ZFP91, ZFP91-CNTF, ZFPL1, ZFR, ZFTA, ZFTRAF1, ZFX, ZFYVE1, ZFYVE16, ZFYVE19, ZFYVE21, ZFYVE26, ZFYVE27, ZFYVE28, ZFYVE9, ZGPAT, ZGRF1, ZHX1, ZHX1-C8orf76, ZHX2, ZKSCAN1, ZKSCAN2, ZKSCAN3, ZKSCAN4,
ZKSCAN5, ZKSCAN7, ZKSCAN8, ZMAT2, ZMAT3, ZMAT5, ZMIZ1, ZMIZ2, ZMPSTE24, ZMYM1, ZMYM2, ZMYM3, ZMYM4, ZMYM5, ZMYM6, ZMYND11, ZMYND12, ZMYND19, ZMYND8, ZNF10, ZNF100, ZNF101, ZNF107, ZNF114, ZNF121,
ZNF132, ZNF133, ZNF134, ZNF136, ZNF138, ZNF14, ZNF140, ZNF141, ZNF142, ZNF143, ZNF146, ZNF148, ZNF16, ZNF160, ZNF165, ZNF169, ZNF17, ZNF174, ZNF175, ZNF18, ZNF180, ZNF181, ZNF184, ZNF189, ZNF195,
ZNF197, ZNF2, ZNF20, ZNF200, ZNF202, ZNF205, ZNF207, ZNF211, ZNF212, ZNF213, ZNF217, ZNF219, ZNF22, ZNF22-AS1, ZNF221, ZNF224, ZNF226, ZNF227, ZNF23, ZNF234, ZNF236, ZNF24, ZNF248, ZNF25, ZNF250,
ZNF251, ZNF252P, ZNF252P-AS1, ZNF253, ZNF254, ZNF26, ZNF260, ZNF263, ZNF264, ZNF266, ZNF267, ZNF268, ZNF271P, ZNF274, ZNF276, ZNF277, ZNF280A, ZNF280B, ZNF280C, ZNF280D, ZNF281, ZNF282, ZNF287, ZNF292, ZNF296,
ZNF3, ZNF30, ZNF300, ZNF302, ZNF317, ZNF318, ZNF319, ZNF321P, ZNF322, ZNF324, ZNF324B, ZNF326, ZNF333, ZNF335, ZNF337, ZNF33A, ZNF33B, ZNF34, ZNF341, ZNF343, ZNF345, ZNF346, ZNF35, ZNF350, ZNF354A,
ZNF354B, ZNF358, ZNF362, ZNF367, ZNF37A, ZNF384, ZNF385A, ZNF391, ZNF394, ZNF395, ZNF397, ZNF398, ZNF408, ZNF41, ZNF410, ZNF414, ZNF416, ZNF417, ZNF420, ZNF425, ZNF426, ZNF428, ZNF430, ZNF431, ZNF432,
ZNF433, ZNF436, ZNF436-AS1, ZNF438, ZNF44, ZNF440, ZNF442, ZNF444, ZNF446, ZNF45, ZNF451, ZNF460, ZNF461, ZNF467, ZNF473, ZNF48, ZNF480, ZNF484, ZNF487, ZNF490, ZNF493, ZNF496, ZNF497, ZNF500, ZNF501,
ZNF506, ZNF510, ZNF511, ZNF512, ZNF512B, ZNF513, ZNF516, ZNF517, ZNF518A, ZNF524, ZNF526, ZNF527, ZNF528, ZNF530, ZNF543, ZNF544, ZNF546, ZNF548, ZNF551, ZNF552, ZNF554, ZNF555, ZNF556, ZNF557, ZNF561,
ZNF562, ZNF563, ZNF564, ZNF565, ZNF566, ZNF567, ZNF569, ZNF57, ZNF570, ZNF572, ZNF573, ZNF574, ZNF575, ZNF576, ZNF579, ZNF580, ZNF581, ZNF582, ZNF583, ZNF584, ZNF586, ZNF587, ZNF589, ZNF592, ZNF593,
ZNF594, ZNF595, ZNF596, ZNF597, ZNF598, ZNF599, ZNF600, ZNF605, ZNF606, ZNF607, ZNF611, ZNF613, ZNF614, ZNF616, ZNF619, ZNF621, ZNF622, ZNF623, ZNF624, ZNF625, ZNF625-ZNF20, ZNF627, ZNF628, ZNF629, ZNF638,
ZNF639, ZNF641, ZNF644, ZNF646, ZNF649, ZNF652, ZNF653, ZNF655, ZNF664, ZNF664-FAM101A, ZNF668, ZNF669, ZNF670, ZNF670-ZNF695, ZNF671, ZNF672, ZNF674, ZNF675, ZNF678, ZNF680, ZNF684, ZNF687, ZNF688, ZNF689, ZNF691, ZNF692,
ZNF695, ZNF696, ZNF7, ZNF70, ZNF700, ZNF706, ZNF707, ZNF708, ZNF710, ZNF718, ZNF721, ZNF724, ZNF736, ZNF74, ZNF740, ZNF746, ZNF747, ZNF749, ZNF75A, ZNF76, ZNF763, ZNF764, ZNF765, ZNF766, ZNF767P,
ZNF768, ZNF77, ZNF770, ZNF771, ZNF773, ZNF774, ZNF775, ZNF776, ZNF777, ZNF778, ZNF780A, ZNF780B, ZNF783, ZNF784, ZNF785, ZNF786, ZNF787, ZNF789, ZNF79, ZNF790, ZNF791, ZNF792, ZNF799, ZNF8, ZNF800,
ZNF805, ZNF808, ZNF814, ZNF815P, ZNF821, ZNF827, ZNF83, ZNF830, ZNF836, ZNF837, ZNF839, ZNF84, ZNF841, ZNF843, ZNF844, ZNF845, ZNF846, ZNF850, ZNF862, ZNF875, ZNF878, ZNF880, ZNF91, ZNF92, ZNFX1,
ZNHIT1, ZNHIT2, ZNHIT3, ZNHIT6, ZNRD2, ZNRF1, ZNRF2, ZPBP, ZPBP2, ZPR1, ZRANB2, ZRANB3, ZRSR2, ZSCAN12, ZSCAN16, ZSCAN2, ZSCAN21, ZSCAN22, ZSCAN25, ZSCAN26, ZSCAN29, ZSCAN30, ZSCAN31, ZSCAN32, ZSCAN9,
ZSWIM1, ZSWIM3, ZSWIM4, ZSWIM6, ZSWIM7, ZSWIM8, ZUP1, ZWILCH, ZWINT, ZYX, ZZEF1, ZZZ3
